# ZNF880 (zinc finger protein 880)

Organism: Homo sapiens
Source: ChEA3 tissue library, muscle
Content: genes co-expressed with the factor in samples of this tissue

Co-expressed genes (300):
CYP20A1, TRNT1, ZNF708, METTL6, RP11-564A8.4, RP11-367G18.2, TMSB4XP4, CEP57L1, RP5-1056L3.3, TMEM138, BBIP1, RPL10P15, RPL7P27, RPL7P32, RPS6P25, TVP23C, FSAF1, ZNF226, ZNF737, TSLIG1, RPL10P3, SCFD1, ZNF570, ZNF626, RPL7P47,
KIAA1586, PPIL3, FRG1CP, SMIM7, FBXO36, RPL13AP6, SRFBP1, MITD1, RP11-299L17.1, ZNF701, ZNF528, RSRC1, EEF1A1P28, PSTK, ZNF563, LSM8, UBE2W, COQ10B, ZNF841, FBXO4, THUMPD2, PIBF1, RPS27L, ZNF595, ZNF684,
RP11-791G16.2, DUSP11, TTC5, PHAX, PPIL4, RP11-452N17.1, RP11-146N23.1, CTD-2192J16.15, CFAP300, EEF1E1, PTRH2, KRABD5, RP11-401L13.4, ZNF486, MAP3K13, DTWD1, IFT43, NSRP1, RP4-814D15.2, KIF3A, EVI5, CSTA, RHBDL2, CFHR1, EEF1A1P38,
SRP19, RPL7P15, RPL7P50, LY96, EEF1A1P1, AC019181.3, RP11-8L18.2, NDUFC2-KCTD14, RPGRIP1L, TRAPPC2, CH17-472G23.2, CTC-484M2.1, TMA16, RPL21P18, RP11-486A14.1, RPL21P44, RPL18AP3, RP11-705C15.2, RP11-345J4.5, ZNF136, HSF2BP, CTD-3236F5.1, EAPP, SREK1IP1, RPS11P5,
ZNF876P, DRC9, AC093142.2, RPL21P135, RPL21P131, OSTCP1, RP11-151F5.2, ALG5, CTC-209L16.1, RPL7P16, RP11-214O14.1, TVP23B, NACA3P, RPL3P6, IFT88, AC005480.1, SFR1, RPL35P9, RPL9P18, ANAPC10, ZNF616, RP11-9D8.1, RP3-393E18.1, AC021016.7, RAB2B,
RPL34P34, CFAP36, RP11-343H5.4, RPL26L1, RIOK2, RPL7P24, EXOSC1, RPL3P4, RP1-228H13.1, RPL13AP3, RP11-383G10.3, TAF1B, RP11-7F17.1, SH3YL1, RPS15AP11, RPS4XP22, RPL7P23, RPL3P8, FTLP3, RPL6P25, RP11-216N21.2, AC006445.7, RP11-30K9.1, DHRS1, CENPC,
RPLP1P11, RWDD2A, RP3-476K8.4, RP11-405L18.4, RP11-346C16.4, IQCK, RPL21P10, RP4-612B18.1, TXNP6, AC092798.2, RPL34P31, EEF1A1P8, RP11-458F8.3, TIMM10B, RPL34P18, RP11-289K10.1, RP11-267J23.1, AC017080.1, RP11-118F2.2, RP11-416H1.1, AC016739.2, FTH1P11, RP11-692N5.2, RP11-466F5.3, RPL23AP38,
RP11-496H15.2, RP1-181J22.1, RPL5P8, ZNF578, RP11-120J4.1, C8orf44, ZNF277, RPL21P33, RP11-112J1.1, ZMYM6, AC006386.1, AC012005.1, ZMYM5, CDC40, RP11-244J10.1, RP11-353H3.1, RP3-406A7.3, RPL6P27, RPL26P19, C5orf46, C9orf85, RPS19P3, CTB-1048E9.7, RP11-203F10.6, RPL36AP40,
PSMC1P5, RP1-249H1.3, SDCCAG8, RP11-570G20.1, CTC-487M23.8, RPL21P5, RPS18P6, RP11-193E15.4, RP11-77G22.2, RPL21P122, RPL21P4, CTD-3035D6.1, RP11-466F5.9, RP11-247I13.3, ZNF234, CTB-88F18.3, CTD-2301A4.3, RP11-471B18.1, ZNF846, ZNF350, RP11-454H13.1, PDCD10, RP1-182O16.1, FRG1BP, RP11-445N18.3,
RPL34P27, RP11-234A1.1, RPL10AP6, ZNF544, RPL12P1, RP11-133K1.1, RP3-423B22.5, ZNF677, FGF14, RP11-134K1.2, CTD-2061E19.1, CTC-232P5.4, RP11-546B8.5, RP11-296O14.1, ZNF836, RPL21P126, RP11-25I15.1, FRG1JP, RP11-139K1.2, RPS18P13, DCTN6, FBXL13, IFT25, RPL12P15, RP11-169K16.8,
FAM229B, TYW1, EEF1A1P41, AL592183.1, RPS27P23, CKLF, FAM204A, LYRM4, ZNF35, AC017079.4, RPL12P12, RP11-235D19.2, COMMD6, RPL35AP33, AC092155.1, SRBD1, FTH1P4, RP11-389O22.4, RPL34P6, RRN3P1, RP11-94D20.1, ZNF141, AC096649.1, CTD-2287O16.1, RPL3P1,
MAGOHB, ZBTB8OSP2, RP11-624L12.1, INIP, RPS18P12, FTLP2, ELP4, AC004453.8, RPL26P37, RP11-34P1.2, CTB-2L9.1, RPL32P33, DERL2, AC002075.4, RP13-235E23.1, RPL32P26, LL22NC03-80A10.6, RP11-254B13.4, DEMA1, RP11-26H16.1, RPL31P7, RP11-560I19.2, SBDSP1, RP4-612B15.2, RP11-586D5.3
